SCHLAP1 (SWI/SNF complex antagonist associated with prostate cancer 1)
Homo sapiens, LncTarD

Positively regulated targets (2):
- ACTN4 (actinin alpha 4): Glioblastoma, interact with protein, cell growth(+); PMID 31492748
- MAPK1 (mitogen-activated protein kinase 1): Prostate cancer, ceRNA(miR-198), cell proliferation(+);cell metastasis(+); PMID 28492138
